SS18L1
Homo sapiens, miEAA, NPInter mature

microRNAs (25):
hsa-miR-424-5p, hsa-miR-1184, hsa-miR-140-3p, hsa-miR-410-3p, hsa-miR-340-5p, hsa-miR-1228-3p, hsa-miR-106b-3p, hsa-miR-196a-3p, hsa-miR-1538, hsa-miR-93-3p, hsa-miR-744-3p, hsa-miR-16-1-3p, hsa-miR-503-3p, hsa-miR-103a-2-5p, hsa-miR-519d-3p, hsa-miR-487a-3p, hsa-miR-24-2-5p, hsa-miR-1205, hsa-miR-106a-3p, hsa-miR-5590-3p, hsa-miR-142-3p, hsa-miR-20b-3p, hsa-miR-526b-3p, hsa-miR-154-3p, hsa-miR-129-5p
